Organism: Homo sapiens
Source: DGIdb

Targets (6):
- DRD5 (dopamine receptor D5): inhibitor; GuideToPharmacology
- DRD1 (dopamine receptor D1): inhibitor; GuideToPharmacology
- KCNJ4 (potassium inwardly rectifying channel subfamily J member 4): blocker; GuideToPharmacology
- TSHR (thyroid stimulating hormone receptor): DTC
- RGS4 (regulator of G protein signaling 4): DTC
- KCNJ6 (potassium inwardly rectifying channel subfamily J member 6): inhibitor; GuideToPharmacology

Compound: SCH-23390
